Transcription factor: TEAD2 (TEA domain transcription factor 2)
Species: Homo sapiens
Database: ChEA3 tissue library, liver
Content: genes co-expressed with the factor in samples of this tissue

Co-expressed genes (300):
PRR12, SLC39A6, PGR, NKAIN1, RP11-557C9.1, SDK2, CST9, CTD-2008P7.6, PRLR, GPR139, PXDNL, TNRC18P1, PHF21B, BRIX1P1, RP11-575N15.1, RP11-88E18.1, HNRNPA1P14, ZNF610, THSD4, TRPS1, ITIH6, PRR36, TESMIN, RGS22, HIVEP3,
RP11-16O13.1, TBC1D9, ZNF107, NHLH2, CTD-2046J7.1, PCDHGB1, ARHGAP35, ERBB4, ESR1, RIMS1, MTCL2, WASF5P, GATA3, ZNF532, BPTF, DACH1, ZNF83, TANC2, HCAR1, RP11-124L9.2, KCTD15, SRGAP1, FAM222B, CHCHD3P1, VWA2,
PCDHGA5, PROB1, CASZ1, GRAMD4P8, IRX5, SIPA1L3, ZMIZ1, HOXB13, EVL, NUFIP2, ZFHX2, RAD17P1, ZNF415P1, RERE, MAST2, RP11-486B10.4, BCAS3, SUPT6H, ZNF609, SLC25A39P1, PCDHGB3, SLC4A7, SIX4, ZNF138, MRTFB,
PIK3R3, CTPS2, ELAPOR1, CELSR2, ARHGEF17, MYO6, NCOA6, ATN1, SMARCA4, SOX4, KDM5B, NEO1, MTA3, SYMPK, ARID1A, NOTCH3, ZNF827, LRGUK, PHLDB1, CACNG4, CNOT3, SLC35E2B, ANKRD50, C1QBPP2, PACS1,
PCDHGA9, ZNF808, BCL9, TPSG1, MECP2, DISP3, CYTH2, ARSG, SERTAD4, RP11-115D7.3, RAI1, MEX3A, PIP5K1C, SNRNP70, STRN4, ZNF528, LZTS2, BLTP2, TTC3, ZNF618, RUNX1, SYNGAP1, SMTN, MYPOP, RP11-269G24.8,
RP11-376N17.4, HOMER3, SPACA6, EXOC4, GLI3, ARMC9, MEIS3, PCDHB3, NCKAP5, PACS2, ARHGEF38, FGD1, SSC5D, SRPK2, PRRC2A, CD44, ZMYND8, MED13L, MBTPS1, CEP89, DBN1, SHANK2, SARM1, TULP3, OSBPL9P4,
UBE2Z, ANKRD11, DLGAP4, ZNF473, UNC5B, TLK2, ZC3H4, ABO, GSE1, PCDHGA11, KMT2D, ADCY1, INPP5J, BAZ2A, HEATR6, ARFGEF3, PCDHGA4, FGFR1, TMEM132A, MARK2, CSNK1E, GUCY1B2, LENG8, NPLOC4, AC012513.4,
ARNT2, SCARF2, RERG, AGAP1, KB-1562D12.2, DNAAF9, USP17L19, HOXC4, ENAH, HIP1, SPINDOC, PLEKHG5, SHROOM2, GRPR, CREBBP, COL27A1, SDK1, SCAMP4, PCDHGB7, PRKACB, SRCAP, FMN1, IFT140, CHD3, MAP4,
PKD1P6, RP11-504G3.4, SYCP2, DMWD, RP11-311D14.1, SKI, CLIP2, DLG3, NR2F2, ZNF92, SCUBE3, PCDHB2, PTPRG, LZTS1, DNAJB5, PLXNA3, POTEI, TTYH3, CAPRIN1, SRRM2, ZNF701, PHF12, IGF1R, MACROH2A1, ZNF680P1,
MBD6, DOCK6, EP300, CNNM4, ZSWIM4, INPP4B, DPRXP4, PRAG1, TRAF4, IL17RD, NFATC4, WIZ, RHBDF1, GON4L, GIT1, DOCK1, ZNF117, CSRNP2, TP53BP1, TMEM184B, ARHGAP17, CD276, PPP1R37, NRSN2, PCGF2,
FARP1, ZNF496, GNB1, PKNOX2, NOTCH2, RP11-1264N5.1, DROSHA, TULP4, ANKRD52, CKAP4, MED13, BICD1, FAM171A2, ZNF703, PLEKHG2, LRRC49, DTX3, PREX1, PCDHB10, RANBP3, PTPRF, WASF2, ZNF135, MED25, THY1,
FBXL19, AL121578.5, APPBP2, MYO9B, USP22, KIAA0753, ABL1, KMT2C, RBPMS, VPS37C, EMC10, MYADM, GAL3ST4, LIMK1, CACNB3, GDI1, SH3RF3, SERPINH1, DLG5, SH3RF1, BRD4, ANGPTL2, RASL12, RILPL1, DVL3
